Gene set: DLX1
Organism: Homo sapiens
Source: Harmonizome dataset JASPAR Predicted Human Transcription Factor Targets 2025
Set type: transcription factor
Association: target gene-transcription factor associations predicted using known transcription factor binding site motifs
Measurement: association by computational motif search
distal-less homeobox 1. This gene encodes a member of a homeobox transcription factor gene family similiar to the Drosophila distal-less gene. The encoded protein is localized to the nucleus where it may function as a transcriptional regulator of signals from multiple TGF-{beta} superfamily members. The encoded protein may play a role in the control of craniofacial patterning and the differentiation and survival of inhibitory neurons in the forebrain. This gene is located in a tail-to-tail configuration with another member of the family on the long arm of chromosome 2. Alternatively spliced transcript variants encoding different isoforms have been described. [provided by RefSeq, Jul 2008] (NCBI Entrez Gene Database, 1745)
Link: https://ncbi.nlm.nih.gov/gene/1745

Genes (2489):
AKAP17A, H4C15, CST8, H3C7, OPN1MW3, DLC1, ZRANB1, ITGA10, OR8H2, DUSP28, FABP9, IL5, GYPE, TUSC3, YY2, PP2D1, COPS2, TAAR8, OR4K17, OR9K2, CPA5, CD163, ABCA10, OR6C6, OR8U1,
CLRN3, OR8H3, OR8G1, PRR23D2, OR4N2, ZFAND2B, PSMA7, API5, SLC38A1, OR10AG1, IFNE, OR2L5, SLC13A1, UGT3A1, BUB1B-PAK6, SLC5A12, EPYC, WFDC11, HTR3E, TSPAN19, LRRIQ1, OR4C6, PCDHGA9, LIPI, SPTA1,
FABP2, MEF2C, MSR1, OR5T3, CREB5, LURAP1L, GPR21, PTPRQ, CD200R1, KLB, IBSP, PRR27, CSN1S1, LRRC37A3, UBE2E3, IGSF5, CYP7A1, OR4K14, TSPAN6, SLC25A46, MMP12, CATSPERB, FAABTP, OR2L13, CFI,
DOT1L, GMNC, RGS1, TAX1BP1, POSTN, KIAA0408, FASLG, FCRLB, CCDC152, TRIM64, TRIM49D2, OR2G6, PDK4, KIF2B, RBM33-DT, OR52N4, OMD, PCDHA6, PRPSAP2, MYH4, MRPL48, IGSF6, FUNDC2, DSCAM, TRIP4,
PCLAF, AICDA, ASB14, SSU72L6, POLR3B, PLGLB1, MIPEP, RNASE9, DNM3, OR7C2, CLDN12, HEPH, SMR3A, CXCL8, CABLES1, MLPH, OPN3, SPINK6, ARTN, OR10G8, OR6F1, SNX2, TMEM212, NLRP4, EPC1,
PCYOX1, MARCHF2, MARS2, KLRF1, AKR1C1, OR2A25, HYAL4, ZNF117, OR52A1, EVI5, ERV3-1, TMPRSS11F, ICE1, TRAFD1, LRRC69, OR1Q1, GPR141, UBA3, ENTHD1, EHHADH, ANKUB1, OCLN, COL5A2, TOX4, STX19,
KLHL41, ADH7, EFCAB3, DNAI7, PDE8B, PLCL2, LRRC19, AGR3, SCN3A, DCAF8L2, TMEM156, PM20D1, OR10A3, HTR3B, OR5M3, STRIT1, FGF12, NDEL1, FNDC7, HECA, COBLL1, SOSTDC1, PSKH2, OR5D16, AFF1,
HEPACAM2, GNAO1, CRB1, OR6C3, S1PR1, IL9, TFEC, TRIM6-TRIM34, MYPN, DDI2, ALG13, CEACAM21, ZNF585A, PLN, OR10Z1, RFPL4AL1, RFPL4A, PMF1-BGLAP, NIPSNAP3A, COL14A1, OR2L3, GLRX2, ADAM20, XPOT, PMEL,
OR4K2, IMMP1L, PCDHB14, PM20D2, CYLC2, SUPT20HL1, PXDNL, KLHL10, GOLGA1, OR5AL1, CCDC81, OR6C2, MGAT4C, OR5L2, TRPM8, GFRA1, DEFB130A, DAPK1, DEFB105A, CEPT1, OR4L1, SCYL2, ASB4, PTHLH, FIBIN,
OR5D18, TMEM209, RNLS, RAP1B, DTNA, TMED7-TICAM2, NECTIN3, OTOL1, SMIM30, ZPBP, GPC6, PPP3R1, MAB21L2, COL28A1, SAMSN1, ZNF280A, CCDC172, ZNF620, CMC2, RGS18, DEFB112, ZNF619, ASMT, OR2L2, OR4Q2,
SPDYE8, PRDM9, TMEM39B, GNAT3, HADH, RNASE12, IMPG2, B3GLCT, OPRPN, TRAK2, SHOC2, FUT5, DGKB, PFDN4, ARHGEF18, TM4SF20, H2BC4, SPMIP7, OR5J2, SCML4, TENT2, TVP23C-CDRT4, ELMOD1, GNL3, SPATA9,
CHGA, DDX60L, LRRC70, PRPS1L1, HLA-DQB2, ZNF519, SRI, KCTD6, SLC15A5, ZMPSTE24, ASB11, ZBBX, EIF4EBP2, TAS2R10, CUBN, UBN2, OR5K3, TMPRSS11B, DYRK1A, HINT3, RBBP5, C6orf89, OR6Y1, FAM47E-STBD1, HFE,
SAYSD1, THEMIS, TM4SF4, UGT1A5, OR2J1, ETFRF1, ABCB1, GMNN, GABRA1, KRT24, DTHD1, OR10K2, CTAGE8, WDR41, HTR4, ANGPTL3, CRYGS, OR5AR1, OR4S2, CTR9, KRTAP22-2, CSGALNACT2, RSPH4A, ZC3HAV1, SELENOI,
GPHRA, RRAGB, OR8J3, OR1B1, MACC1, DMAP1, EYS, CCNG1, GZMH, OPN5, LEKR1, BRD3OS, DIRAS3, GOLGA8N, SPRYD4, ETNK1, CPNE2, OR10K1, TRAPPC3L, GPRC6A, RRH, OR2M3, PRKG2, GLMN, ARHGEF26,
SLCO1B1, OR4K5, IQCJ, CXXC4, MYH15, TRPC1, CTSV, ZNF596, SUCNR1, DYDC2, CEP290, PTPRC, SOCS4, SPRR2E, YAP1, RTL8C, SLCO1B3-SLCO1B7, SCPPPQ1, OR9A2, NME5, OR52E1, ITGAV, NDNF, FRMPD4, MSRB3,
CNTNAP2, PEX7, VPS72, SLC25A38, PDHX, EBLN2, SEC11C, CD83, SPINT4, PCDHGA12, FAM110A, SGK3, PBOV1, OR5K2, PDCD2L, ENAM, OR4N5, SLC11A2, CCR2, OR6C68, PKD2L2, A4GNT, YPEL2, DLX1, GSTA5,
SULT1E1, IL15, GPA33, GRIA1, DUXB, SMARCAD1, GJA8, SLCO1B3, SLC9A4, NPVF, FMO4, CAPN7, FAM240A, SLC18A1, ELP4, KLHL15, PTPN22, VWA2, CYSLTR1, APOH, CCDC7, KRTAP21-2, OR2T12, OR13A1, SLITRK6,
PIK3C2G, OR10G4, TUBD1, ANKRD30B, DYNC2H1, LCOR, OR1A2, PPP1R9B, KLRK1, TMPRSS11A, TMPRSS11E, SNX24, ITFG1, LACTB2, ABCA9, CYLC1, ANO5, RADX, DMAC1, H2AC11, EFCAB13, MFSD11, GABRR2, GIMD1, AMTN,
PCDHGB3, OR51A7, PCDHA5, OR51M1, RBL1, AK5, OR1S1, TRIM50, MIA3, ARMCX5, OR51B6, LYPLAL1, OR2T5, FKBP6, MACROH2A2, RNF125, MPZL3, FAM216A, OR10A7, GLYAT, TRPS1, KLRC1, CFHR3, FIGN, ATP12A,
OSTN, DEFB130B, CSNK2A2IP, ANKFN1, LMNB1, TGIF2LX, MAGEB16, GRXCR1, CWC27, IARS1, GALNTL6, EVI2B, LHX8, EMB, TSLIG3B, COPS3, CDC42SE2, GABRG1, OR8K1, SUCO, CENPW, DPYD, CORT, RXFP2, OR11H7,
PCDHB12, ALG10B, ZNF444, MALRD1, FAM240B, OR4M2B, OTP, PLCL1, PROSER2, OR56B4, ABCA6, TCEAL4, NUDT15, EBAG9, CCNB1IP1, OR5P3, FFAR2, VN1R1, GPR65, EXOSC3, TSHR, LDHB, CFH, CDADC1, PIN4,
CSTF3, PRAMEF26, GPR52, GJA9, FAR1, LRIT3, MRPS30, ZNF608, CEP128, DACT1, BMX, CARD8, KCTD4, B3GNT5, TRIM48, GLRA2, GYPB, CTNNB1, CSTL1, MOCS2, FPR1, TMEM17, OR4Q3, CPHXL, FAM9B,
UGT2A1, ZMYM4, TARS2, KCNH7, PIAS2, LPA, TPH2, PBDC1, TSFM, MOGAT1, SENP8, IDS, ST6GALNAC5, ANTXR2, PSKH1, CLDN34, AGFG2, OR4C16, TARP, NTMT2, INVS, MAGOHB, ZNF681, AGXT, WASF2,
SALL4, PITRM1, RASSF6, OR8S1, TBL1X, MTR, NKAPD1, DLGAP5, NUDT19, CYTIP, ZCCHC8, OR6N1, LGALS9C, LSM6, JAK2, FBXO38, ZFP37, CHD1L, PCDHB6, SLC2A2, ZMAT4, TMEM225B, KRTAP2-2, PSMB1, DCN,
PAGE5, EED, PFKM, RBMXL2, OR9Q2, ZNF670, ZFP69, IL36RN, ZNF292, TECTB, VLDLR, RNF133, CMTR1, NAPG, PSMC2, FCGR1A, BCAP29, BAZ1A, MRPL58, TRIM51G, RBM14-RBM4, DEFB132, WDR49, CNTN5, CDC42EP3,
FAM204A, PCDHGA3, RPL4, LYG2, ACAD10, GRWD1, RNASEL, GUCY2D, DUSP12, CASP1, NEBL, ETFBKMT, INSL4, OR8B12, CHRFAM7A, CCDC28A, SZT2, DNAJB6, MED8, SLC16A7, DDX42, TMPRSS4, FLAD1, WDR76, CACNG8,
MFAP1, OR4F17, RIPOR1, FKBP14, ACSS3, HLA-DMB, ACY1, PCDHGA7, HESX1, DEFB107B, CERKL, HDAC1, DEFB114, BPIFC, OR5I1, CENPF, GYS2, CDC73, ERMP1, HMSD, OR8I2, SNRPN, OR5H6, IDO2, PGC,
AP5M1, TMEM126A, SPRY1, MYH1, EIF4H, ZNF417, IGBP1, SBDS, KRTAP19-4, ATP6V0A4, MANEA, BPIFA1, KCNJ13, RERGL, MAVS, SETD1B, KRTAP4-4, OR5AS1, SLC22A7, ITIH2, TAS2R13, OR6C65, TRPC6, NXPE1, ANXA10,
OR10C1, DTD1, DDIAS, OR5M1, ZNF728, PI3, TTLL3, NNT, SOX4, PCDHB13, ZFHX4, FANCC, LPAR4, MAPRE2, CDKL4, FOXC2, PTPMT1, ROCK2, SSR3, HOOK3, PRAMEF12, PREX2, HTR2A, TM9SF4, ZKSCAN1,
KIAA0825, MPP2, BMP4, TRIM42, SNX7, PCDHB3, AIG1, SEZ6, SLC26A2, OR4N4, OR4F6, OR6K3, RARS2, ORC3, UTS2, USP43, OR2T8, TRPC7, STATH, CCDC196, OR4N4C, STARD3NL, OR14J1, LRRN3, MPV17L,
GJE1, FYCO1, TRIM22, CR2, CD200R1L, VANGL2, CRYAB, CLEC17A, TRPA1, L3MBTL1, SCHIP1, SORBS3, SLC35F4, ZIM3, XIRP2, PRKDC, OXSM, ZNF784, ZNF789, CCDC54, OR2T10, OR8H1, TYRO3, OR51F1, UFM1,
ZNF212, FUT9, ZNF737, ADAM28, SLC38A11, CNDP2, TDO2, SPATA6L, OR2B11, THSD1, MYRFL, OR1L4, HNRNPA1L2, FETUB, OR6M1, OSBPL9, PPARG, RBBP6, COL4A2, PCDHGA10, IL12RB2, OR8D1, SLAMF7, CTNNBL1, TNPO1,
CFC1, GCG, PROC, VDAC2, ANO3, TMLHE, MYH8, C3AR1, HAO1, PHF24, FLACC1, WASH8P, OR56B2, HSPA1B, RIOK2, NUBPL, NPFFR2, NR2F2, STEAP2, CR1, NEU3, ING4, PABPC5, MIURF, P2RY13,
STXBP5L, OTX2, OR10A2, TVP23B, MSH5, RNF185, LAMA2, OR51E2, OR51C1, ASXL3, BROX, C8B, NANS, ZNF677, A1CF, OR10G7, CTIF, DHRS9, SEC24C, OR13D1, TMEM63B, ARHGAP11B, TTC39C, LCE1F, CFHR4,
PTP4A1, S100G, TMEM178A, HRNR, H4C7, CFAP73, SSU72L5, UPK1B, PLAC8L1, MMAB, SLC38A3, ITGB5, HSD17B3, CNKSR2, EFCAB9, ODAM, SPATS2L, PLOD1, OR5AK2, GPRC5C, ST8SIA5, RASSF8, TRIM74, GPR22, NOL6,
SGPP2, TGIF2LY, USP20, ZNF18, MECP2, ZNF99, TNFSF13B, AXDND1, UGT2A2, CABYR, GPR82, SPATA21, FCER1A, MGA, OR2M2, RRM2, ABCB5, NOX3, KRT222, SPATA31E1, THADA, PALMD, PCDHGB7, ACSM4, FLG2,
CLCA4, BCAS4, BCAS2, IL34, EI24, CD101, SMTN, CLEC2D, DSPP, SGCG, OR4P4, MRO, MAGED2, SERF1A, SERF1B, GIMAP2, HECTD2, ADAD1, ASPN, FOLR2, OR4K1, BLK, TNKS, DCBLD1, TPBG,
CD163L1, FGL1, TRIM13, CCDC116, PCDHB15, NUBP2, SIN3A, CXCL11, DMXL1, CASP10, NPIPB11, OOSP1, PBRM1, OR2D3, POU2F1, TOR1AIP1, VSIG2, IGSF23, MRNIP, ASDURF, AGAP4, SNCAIP, RNF128, DDHD2, RIC8B,
EFCAB5, SPIRE2, NXNL2, MORC1, FAM47B, PAFAH1B1, CLPSL2, APOL3, LRRC31, HSFY1, ZFP30, KRTAP4-2, HFM1, FAM110B, MSANTD3-TMEFF1, ZBTB33, CRIPT, RGPD1, SPNS1, PNKD, OR2J3, TMEM191B, OR5K4, PTX3, SUCLA2,
SPDYE18, BBS12, AMY2B, GLIPR1L1, VDAC3, CLDN10, PYDC5, VEGFD, YJU2B, CLEC1B, GSDMC, KRT32, KRTAP3-3, GABRR3, HTATIP2, ANKH, UBASH3B, RASSF7, TRPC5OS, ATF7, GUCY2F, TRIM73, GPHN, LMNTD2, WASHC4,
KDSR-DT, CHMP7, GOLGA8B, CFAP126, INPP1, DNPEP, LMOD3, PCDHGA5, OR5D14, IL20RB, POU1F1, MGME1, PNN, DNAJB13, PCDHGB2, ZKSCAN3, ANXA1, AMPD2, ELMOD2, HACD3, MROH2B, LY6G6F, SEPSECS, TNFSF15, KRT28,
OR2B6, OR6C70, DEFB103A, PCDHA3, PCDHA4, PIK3CG, OR51B2, RGS21, AP1AR, COMMD4, EIF2S3B, PLAAT1, PLAAT2, SSU72L2, FBXO16, TRIM51, HLA-A, DPH2, HMBS, FANCG, NACA, PLEKHF2, TRAPPC8, EPGN, IL13,
SPATA7, GAR1, ATAD1, SLC7A9, PRAMEF11, CTAGE15, ZNF546, ZBTB35, KCNK2, PCED1B, MRPL47, SLC40A1, CLK4, MGST1, DEFB113, TRIM24, TSACC, SULT1C4, LIMK1, NLRP11, SCAP, PRAMEF6, CHD7, MPZ, SPINK13,
OR51L1, CA13, OR1L8, HAUS6, FANCD2, XKR9, LMO7, PPP1R10, NCF1, PCDHB4, OR4K15, ADAM32, OR52H1, SACK1B, NYAP2, UPK3B, LDHA, SERTAD4, UTP20, OR11A1, TEK, TLR1, TLR6, ARHGEF33, ZNF687,
ARL14EPL, HTR3A, VN1R5, GPR32, DPY19L4, HAO2, NBDY, MRE11, GARS1, PCNX4, SLC38A6, KCNF1, P2RY2, CWF19L1, PACRG, ELP3, ADAP2, FGA, TEFM, C8A, PADI3, CASR, NT5C1B-RDH14, CFHR1, PRR19,
CNOT6, RPF1, TMPRSS7, ENTREP1, H2AC4, MOSMO, CRIPTO3, BPNT1, IGIP, CDRT4, TRIM59, OTUB1, RBCK1, NAALADL2, CT55, CNTF, PCTP, OR5T2, TAS2R40, NMRK2, AREG, SNRNP70, ALDH8A1, RAD50, CYP27B1,
BFSP1, FAM3C, OR5K1, SPINK5, SWT1, ATP13A3, AKR1E2, CENPC, COG3, CFTR, CCDC125, ADPRH, DSTN, ZNF221, SUDS3, OR2K2, MKRN2OS, EXOSC10, CDPF1, PNLIP, TTC12, NUP155, SNX31, NSUN7, FUZ,
GLT6D1, RPP14, ZNF66, LYZL1, ZNF486, PPP1R7, PPP2R3B, TMEM71, RPUSD3, SPRR1A, MITD1, OR2W3, VAMP7, FABP4, HADHB, RUNDC3B, SERPINE3, SLC35G6, SCG2, ZNF90, RPL11, RNF212B, MYH14, MRPL30, RDH8,
COL3A1, RBL2, PRRC2A, SPTAN1, FZR1, HTD2, PALS2, CADPS2, TSPAN13, IFI35, ZNF674, BDNF, TDRKH, GLIPR1L2, CHURC1-FNTB, RTTN, FTCDNL1, SRD5A3, FOXN3, INSL5, DBR1, POLN, APBB2, GLRX5, PIH1D2,
ZNF708, PAG1, PRSS56, SLC24A4, GEMIN8, OR10G3, RAVER2, ANKRD44, PLXNA4, OVCH2, HAUS3, CA1, HSD3B2, SLC16A9, CD40LG, CD1E, LRRTM3, MTMR9, SYK, RB1CC1, IL38, SEMA4B, SEPTIN14, RARS1, WDCP,
ITPRID1, OR8B4, RWDD2A, COPS4, PCDH18, CPA4, DEFB134, FLCN, GHRH, PRPF18, NR4A2, OR5M10, BRI3BP, NUDT12, ARRDC3, TMEM74, RNF103-CHMP3, GPR158, SRFBP1, USP26, AKAP1, AMBN, HEBP1, CCR8, VCX3B,
CXCL13, OTOA, SUGCT, SMU1, OR13G1, DCD, GLRB, NFATC4, ERCC1, POLR3F, ERMN, DEFB110, DEFB119, WFDC10A, AGBL5, HTN3, STRADB, IQCB1, LUZP2, REPIN1, SPINK14, NUDCD1, NME9, KRT23, ZNF664,
UGT1A3, TMEM176B, COL4A6, COL4A5, TAS2R9, LYRM7, GPR87, MTFP1, TUT7, CMKLR2, GSDMB, AZIN1, RMND1, PHF3, ZC3HC1, CDY1, TCP11X2, SMAD5, CAV1, NBPF4, UGT3A2, SMNDC1, EXOSC2, PRCP, DEFB126,
PPIP5K2, TMEM52B, HIGD1B, SRPRB, FGF7, ZNF518A, RPL38, ZNF718, TCHHL1, OR2J2, CCDC141, MRPL50, OR2B2, ADO, RHOF, CDY2A, ACR, PTPRM, GIN1, OR2A14, TLR8, APOBEC1, PLCB1, PCBP2, BPHL,
SLC35A3, PELI2, IQCF1, COQ8B, OOSP4A, OR9H1, DCPH1, ZNF302, MGP, GLIPR1, WDR11, PCDH10, CCL18, HOXD8, MAP3K13, SPANXN4, CTNNA3, MANSC1, TFAP2D, TRPM3, FER, IL17F, SGMS2, OR4C45, OR14I1,
GALK2, FNDC3A, TCEAL8, CACYBP, CLCN3, ENSA, KLHL28, OR4C13, ACTBL2, KDM6A, LMO1, EPC2, CABS1, CASP4, SCGB2B2, COX4I1, CPED1, RTCA, NT5C3B, ESR2, FAM217A, DDX11, KIFAP3, OR10X1, OR52E6,
GC, NAXE, DEFB109B, GOLGA8T, GOLGA8H, GOLGA8J, CHCHD2, SCO1, TAAR9, PCDHA10, UNCX, MS4A1, OR9I1, OR5L1, OR2AP1, ZNF536, CLPSL1, MFN1, GNG11, PCGF6, METTL2B, NDUFA8, NBPF19, IFNAR1, NKAPL,
APOOL, ZNF124, SAMD9L, GRID2, SIDT1, KRTAP2-3, DMRTB1, MACROD2, SYT1, SKA3, IL26, SERPINB8, ERVV-1, ROS1, ALDH1B1, COX7A2L, CTSS, RPTN, SMIM19, SMIM18, RIPPLY2, DCTN6, PCDHA11, VWA8, HSD17B2,
PAGE2, ARL2BP, ZMIZ2, OR10R2, CXCR2, MAT2B, RPGRIP1L, TCEANC, SUPT20H, NPAT, PCDHGB5, PCDHGB4, ALAS2, NEK4, APPL1, KRTAP21-3, KPNA2, PUS3, NOP56, USP30, ARGFX, PSMA4, AGPAT4, TMPRSS15, CHP2,
XPR1, MEST, SS18L2, ZNF396, JAM3, GALNT3, NEUROD1, MRGPRX3, ACADM, KRTAP13-4, G6PC2, CEP41, KRTAP4-9, RNASE3, RNASE2, BSPRY, SNTG1, TMC1, LPGAT1, TAS2R16, OR52J3, TRDN, AOX1, DIMT1, PRODH,
ZNF554, NDUFA9, CRY2, SDCBP, OR2W1, ARSF, MYOM2, FCRL5, SNX1, DLAT, TUBB6, DRAM2, FKTN, GJA10, ATG10, FDX1, TMEM244, PRODH2, UGT1A4, ZEB2, OR8A1, ASB15, ST13, LY86, IPO11,
LRGUK, TIPARP, AKAP3, TAS2R7, MEP1A, ANGPT2, SLC22A10, GDA, PRRG4, NT5C3A, DNASE2B, STXBP3, PRKCH, KRTAP23-1, RABEPK, ZCCHC13, ZNF770, OR6K6, TMEM41A, POP5, CNGA3, MRPS35, MFSD1, SERPINA7, SHROOM3,
SLC48A1, TMPRSS3, OR2T6, BMP10, UFL1, GORAB, BORCS7, CIAO2A, SLF1, PPP4R3C, TMEM272, CENPVL1, H3C13, ZNF892, PENK, CRADD, LIMCH1, HNRNPM, KCNC3, EIF3E, UPF3B, IL23R, MTAP, KCNJ3, THAP6,
SPINK7, CDC7, HEY1, CASQ2, NAT9, GSTA1, COX6C, BPIFB6, ZBTB8A, UBQLNL, PAMR1, CELA2B, DBF4B, DHRS2, DEFB105B, TCEAL2, DNAJA1, ACOT12, OR5F1, APTX, OR10A4, TBX19, LRRTM1, CD300E, MSX2,
FBXW10, PYROXD1, RNF180, IMPG1, FMO3, SELENOK, PGAP4, SLC38A12, KDM1A, GGA2, BRIP1, PDE11A, PDSS2, PLTP, POC1A, CHIC2, IDI2, SIGLEC16, RBM25, DCTN4, MAT1A, FSHB, KDM4D, SALL1, ARL4A,
COPS7A, HHAT, PLSCR2, GFI1B, YTHDF2, CDCA7L, CHRM2, ZNF532, CLCA1, RHAG, SPTLC3, DNAJB4, LRRC39, LPL, CCDC82, UTP6, PRAMEF1, PRAMEF2, PRAMEF8, ATOH1, KRT72, C1D, KHDRBS2, LEMD3, CCDC39,
CWC15, OR1L6, TMEM100, MATR3, OR10A6, CRISP1, OR1A1, SLC46A1, ARHGEF7, LYRM2, AKAP9, SLC22A14, VPS41, ZDHHC13, PAK4, PDE12, RUNX2, LECT2, NPIPB3, NPIPB4, TUBA4A, SRPK2, AKNA, STX17, SEMA4F,
SPRY3, PLPPR4, TEX46, SPICP3, TMEM165, SMPD2, OR4A47, SPATA13, HLA-B, SLC38A9, CHIC1, FANCL, PPIG, ILDR2, BMPER, RMDN2, DENND1C, ALMS1, MUC15, CDKN3, XRRA1, PCMT1, TDRD15, FATE1, EHF,
ZNF2, GLYATL3, OR5T1, ATP6V0A1, GULP1, CLEC7A, MANBAL, PRKG1, PMEPA1, MAEL, PLGLB2, SLITRK1, PPFIBP1, FSTL5, NFAT5, MED23, UQCRH, THEM4, IFNG, GABRG2, TTC36, PPP1R12B, IL33, SERPINC1, POLM,
POLR1B, NMUR2, FBN2, CLCN5, MPG, FAM216B, DDX27, GNAS, TPX2, ICOS, GTPBP1, ELK4, COX15, FGFR4, BRINP2, CYLD, CCZ1B, TBR1, CACNA1D, PDE7B, SCARB1, SLC35G1, DHDH, IL22RA2, FAM24A,
CUTC, ATP11C, SLC26A3, KLRC2, ENPP3, TMPRSS11D, MBNL1, MS4A6E, NEO1, TAS2R39, CLTC, LIPK, CLEC3B, KRTAP6-2, HIVEP2, NPIPB6, BEST3, MS4A3, ZNF705A, PAPOLG, MCM3AP, ABCC10, SPCS2, CLDN14, GPX8,
SULT1B1, MIX23, PRXL2A, SGF29, MINDY2, GALNT17, OR5D3, TRIML1, IL18RAP, EPB41L1, GRID2IP, GPR149, SREK1, OR4D6, HNRNPA3, CHST12, RRM1, ZC3H12D, SAMD9, PCDHA13, PLA1A, RMDN1, CNGB3, CAPZA1, OR2F1,
CUZD1, PCDHGA6, RPS23, CLEC4G, MTIF2, ADAMDEC1, RB1, KLHL7, SERPINB11, SYNM, ZNF3, ALPK3, TFAP2B, OR6C74, FEZF1, ZNF676, ACSM5, FAM47C, FZD9, LPAR6, UBB, VCAM1, TFAM, APOL6, BNIP3L,
EIF3CL, GNB2, KRTAP9-3, GPR171, DCAF15, NLRP5, MAP4K4, WFDC13, EFR3A, CYP4B1, DZIP3, ZNF766, NCK2, BRPF3, UGCG, GAP43, PTCHD4, NRXN1, NMS, PLEKHM2, RNF6, MLNR, PKN1, TDRD3, PLSCR4,
HAS2, ROBO2, UNC45A, MFAP5, C1GALT1C1, ASB12, XCL2, ZNF43, DDR1, LARS2, SPICE1, THRAP3, MCM4, LIX1L, PCDHB7, TMTC3, CPNE3, PRMT1, MTDH, RAB9B, NPM1, CUL4B, OR6C76, RBM11, ZACN,
MIER3, GTF2IRD2B, PSMA6, SRR, PLAUR, COL10A1, LRFN3, GAPVD1, CCDC18, TRIM60, UGT2A3, ARHGAP5, PRKCI, SETDB2, RSPH14, SAA4, GDF5, SLC35A1, CLVS1, ATP6V1G2, SLC25A4, USP40, LMNTD1, OR9G4, OTOR,
NFIA, SMIM40, H2BC5, PLAAT4, TLCD3B, NOPCHAP1, TRMT9B, TAFA4, POU2AF2, ZNG1B, PRRT1B, CIMIP4, PGCKA1, LRRC28, ZNF300, KLHL8, KERA, GLYATL2, WDR72, PACRGL, IPO7, SPX, TACC1, ZBTB41, IAH1,
ZNF830, RAB33B, ZNF410, DAOA, EFCAB11, GPC2, ANKDD1B, NOBOX, RNF207, ARL13A, DCTN1, SERPINI2, ANTXRL, SLC31A2, ANKS4B, SNURF, TAF7L, TDP1, TMEM202, OLFML3, EVX1, MYF5, LRRC42, MBOAT4, HYLS1,
ACLY, TRIM23, GLRX, MMP3, SAAL1, GCM1, ANKRD1, SH3YL1, OR14A2, SLC25A21, KCNU1, TCEAL6, THSD4, MYO1A, LGALS3, SLC39A14, MMP26, ACTR6, LARP7, URB1, STX7, CD69, RPS6KA6, RGPD8, COX17,
ALDH16A1, TNFAIP6, MTERF1, GIMAP4, TAS2R8, CACNA1C, NME4, DUSP11, ANKEF1, PPP1R1C, ERN1, MAP7D1, PCDHB8, NDST4, MAGEB10, LCE1C, EQTN, CLEC12B, RRN3, OR6T1, MALSU1, OR5H1, LTBP1, LRP12, JAGN1,
CDC37L1, TIPE3, CNOT2, SLC12A5, XRN2, RBM46, PPM1E, KPRP, HIF1AN, MYC, FPGT-TNNI3K, CWC22, USP7, TMEM268, PLPPR5, TOGARAM2, TAFA2, PPP1R2C, MINDY4B, NHERF4, SSU72L3, ARHGAP11A-SCG5, PHOX2B, ZNF112, CCDC175,
PDK2, OR2T33, SERPINB3, SPATA19, WIF1, NYX, RAB27B, LRAT, AEN, CSDC2, HOXA6, PLAC1, GLB1L3, ARL9, TAAR6, CHRNA9, KDM2B, CRISPLD1, ZNF595, SSB, TEKT3, CCDC179, PCDHGA1, PCDHGA4, KCTD20,
AAR2, ZNF621, PRAMEF10, NOX4, STAMBPL1, DYNC2LI1, ABT1, KLRB1, TNXB, CORO7-PAM16, CMC4, CTLA4, SMAD1, CNPY4, KRTAP19-8, KRTAP5-10, SEMG1, HVCN1, RPA4, ACBD7, DTWD2, PLA2G4A, TMEM150B, FAM174B, TAF6,
TAF2, OR4D10, OR4D11, KMO, ECM2, ANKRD36, ALOX15B, GLTPD2, CHRM5, AKR1A1, DAZAP2, RCC1, C4BPB, GSTO1, GEMIN2, LARP1B, OR5AC2, DNAJB1, KCTD3, TNMD, LANCL1, OR4M1, HOXD11, ZNF93, CD37,
EYA4, ZNF483, ZNF484, IDNK, OSBPL10, KRTAP4-8, PCDHGA11, SDC2, ZNF160, NDUFB5, ANKRD49, SLC10A7, CYP4A22, SPAG1, P4HTM, ADCYAP1, ZC4H2, RAD52, STK31, IFT80, MYO16, JCHAIN, RASSF3, SLC43A3, OR51T1,
MUC20, NPIPA5, SPDYE11, CCDC38, OR52B4, KNSTRN, KRTAP4-11, SLC26A11, FAM221A, ARHGEF10, UFC1, TNIP3, GABRA2, MEF2B, DET1, IL17RD, MRPL54, CRISP3, CASP8, NCF2, SCOC, DIS3L, TSG101, THAP5, PPP1R9A,
YOD1, PPARD, RFK, CARD18, BTN3A2, AGTR2, TMEM144, PIGL, GMEB2, MICAL1, ACOT1, IFT22, SNX21, PYDC2, LCA5, CCR6, VIM, ESM1, LIX1, SP140, KRTAP22-1, UBLCP1, DTX4, DTX2, NUP205,
SLC9A9, SEMA3A, OR2L8, ZFP2, PNPLA8, NPIPB7, RFXANK, SLC22A8, CCDC66, MRPS33, F8, VSIG1, MYL10, TRIM39, SPRR2A, DPP6, TNNC2, CXCL10, PLEKHA2, RIPK4, GBP2, CEP162, CD2AP, SLC7A13, CRYBG1,
SNU13, CYRIA, MTRES1, REXO5, TCIM, BORCS8-MEF2B, GARIN1A, IHO1, H2AC7, OR52P1, SPDYE12, NPIPB12, NICOL1, TMT1A, MBD3L2B, SPMAP1, CT47C1, KRABD5, KRTAP3-2, POLR3E, RAI1, CES5A, GPX2, SPATA17, IZUMO1R,
SPANXA2, AP2B1, MUC13, DCAF8, PLET1, ACSF3, BRDT, CYBB, PRKAR1A, CDC25C, RPH3A, PAPPA2, DAPP1, CXXC1, PLCB4, TRMT5, C1GALT1, MESD, OBI1, DNAAF11, DDX59-AS1, CIMAP2, POFUT4, CRTAP, BEX4,
CHMP4B, XRCC5, PGPEP1, GPC3, FXR1, FCRL3, FBXO46, CSRNP3, PHF8, DRD3, PROCR, CLEC4E, OTUB2, ZNF627, PDXDC1, TAS2R50, SDE2, MCM8, ELOF1, MAMDC2, HEATR5B, IKBKG, DDX60, RFX5, ZNF8,
ATAT1, CCL20, DOC2A, RORA, TMEM154, TMIGD3, ADGRF5, SLITRK3, CHAF1A, SLCO1C1, ANGPTL5, GCSAML, PSEN2, KRTAP13-3, NPL, UGGT1, ZNF268, AFTPH, SPHK1, RNF138, MYO1H, B3GNT6, CRYGC, COQ7, GNRH2,
NKTR, TMEM214, KAT5, SLC2A11, TRIM77, SNAP25, GABRA6, ADH1A, STAU1, CDY1B, LMO2, PCDHB1, PCDHB5, PLAGL1, LCLAT1, MERTK, MVK, NFE2L1, SLFN11, CFHR2, FLG, PTTG2, IZUMO2, RBBP8, RNASE4,
OR2T3, CCDC15, RHOBTB3, OR52D1, PI4K2B, SPDYE16, ADPRM, CAPN8, SLC35A5, OR13H1, SOAT1, ATP6V1G3, LSM12, RPS27A, TBC1D32, PNLIPRP3, BRIX1, OR10H5, IRAG2, UTP11, CPLANE1, SELENOP, MINAR2, DEFB131B, NFILZ,
CENPS-CORT, POFUT3, GALNTL5, CT45A8, FCER1G, ITCH, FAM151A, MCCC1, OR8J2, COX5A, TRMT112, CRCP, TP63, RHBDD2, NEIL1, HLA-DQA2, LRRC17, SIRPD, ZNF843, SLCO1A2, TAS2R20, MROH9, PKIG, RASGRP3, OR5W2,
RPS21, NREP, CLASRP, CDH15, ARG2, AKNAD1, TPSB2, POLR3G, HOXD4, TMEM207, TBC1D19, RAD51B, LYG1, DDB2, ERICH5, AS3MT, ALDH1L1, WDR70, AGO3, OR51F2, HLA-E, PHYHD1, LDLRAD4, KCNJ15, LACTB,
OR2H1, GRIK5, ATP6V1C1, PLA2G1B, DNAH9, MEIOB, PPP6R3, TRIM64C, SPINT2, AMPD1, PRDX5, PRDX1, MMRN1, ZC2HC1B, GRM3, SCIN, SLC22A9, MPP7, SUMF2, ASS1, ATG4D, CFLAR, NT5E, CRYGA, TIMMDC1,
KIF24, COPG1, PLK4, CBY1, PPT2, NAA15, SLC23A1, MYCT1, CLCC1, PRKAB2, NME2, KRCC1, UNC13B, CAPNS1, TMEM248, PCDHB9, CTHRC1, LIPH, OR5B12, NIPSNAP3B, ZBTB5, ARID3B, NELL2, KLRC3, IFNA8,
IFT140, HABP2, EIF2AK1, ZNF91, PPP1R15A, OAS1, PEX5, PTPRA, PPP1R42, SACS, RERG, PPIL2, ZNF575, ZNF578, PPP2R1A, WDPCP, OSCP1, SPDYE17, GKN2, ZNF460, ZNF680, SOAT2, KGD4, PDCD6IP, OR4A5,
SPATA31C1, TUBGCP5, DNAAF4, HEXD, CRAMP1, H2AL3, CAVIN4, ZNF723, MEIOC, CCDC200, OOSP4B, OTULIN-DT, OR5BS1, LRTM3
